Organism: Dictyostelium discoideum
Source: Gene Ontology annotations
Aspect: biological process
Evidence codes: IBA biological aspect of ancestor; IEA electronic annotation

Genes annotated directly (2):
- DDB_G0281323 (hypothetical protein): involved in, IBA
- DDB_G0287287 (hypothetical protein): involved in, IBA

Genes annotated directly: involved in, IEA; IBA (4):
DDB_G0282011 pigK pigS pigT

GO term: attachment of GPI anchor to protein
A transamidation reaction that results in the cleavage of the polypeptide chain and the concomitant transfer of the GPI anchor to the newly formed carboxy-terminal amino acid of the anchored protein. The cleaved C-terminal contains the C-terminal GPI signal sequence of the newly synthesized polypeptide chain.
Identifier: GO:0016255
Parent terms: is a protein maturation; part of GPI anchored protein biosynthesis
